Organism: Homo sapiens
Source: Harmonizome dataset GeneRIF Biological Term Annotations
Set type: biological term
Association: gene-biological term associations from literature-supported statements describing functions of genes
Measurement: association by literature curation

Genes (109):
ABCB9, ABCC10, ADAM17, AP1M1, AP2A1, APLP2, APP, ARF6, ARHGAP45, B2M, BCL2A1, BGN, BRD2, C2, C4A, C4B, CALR, CANX, CCL19, CD1D, CD207, CD226, CD244, CD274, CD3G,
CD4, CD40, CD74, CD79A, CD79B, CD80, CD86, CD8A, CGB3, CIITA, CSF1, CSF2, CTAG1B, CTSS, DDX3Y, EHD1, ERBB2, FCGRT, FCRL6, G6PC2, GET3, HLA-A, HLA-B, HLA-DQA1, HLA-DQB1,
HLA-DRB1, HLA-DRB5, HLA-G, HMHB1, HSPA1A, HSPA1B, HSPA5, IDDM7, IFNG, IL10, IL2RB, IL2RG, IL6, IRF5, KIR2DL2, KIR2DL4, KLK3, KLRA1P, KLRK1, LEF1, LILRB1, LILRB2, LILRB4, LNPEP, MAGEC2,
MAPK7, MCOLN2, MICA, MICB, MLANA, MTOR, MYLIP, NLRC5, NLRP12, PCSK7, PDCD1LG2, PDIA2, PDIA3, PML, PRDM1, PSMB8, PSMC5, RFX1, SNCA, SP110, TAP1, TAP2, TAPBP, TAX1BP1, TCF4,
TGFB1, TLR2, TLR4, TMSB4Y, TNF, TNFRSF14, TRA, TRD, TRG

Gene list: histocompatibility
